# Cervicitis and endocervicitis

Organism: Homo sapiens
Source: Enrichr library PheWeb 2019
Set type: genes mapped to variants associated with a trait
Resource: http://pheweb.sph.umich.edu/

Genes (20):
ABAT, ADAMTSL1, COG8, DNAH5, EPHA5, FYB2, MAP2, METTL22, NANOG, PRMT8, RP11-343C2.11, RP11-343C2.12, SNTB2, SPATA31D1, TAFA5, TERF2, UTP4, VPS4A, ZNF354C, ZNF577
